Organism: Mus musculus
Source: Mouse Genome Informatics, Mammalian Phenotype annotations of single-gene genotypes

Genes whose perturbation gives this phenotype (2):
- Sox2 (SRY (sex determining region Y)-box 2): Sox2<tm2Lpev>/Sox2<tm3Lpev> PMID:17522155
- Edar (ectodysplasin-A receptor): Edar<dl-J>/Edar<dl-J> PMID:20969842

Phenotype: absent anterior lingual gland
absence of the small glands located near the apex of the tongue on either side of the frenulum
Identifier: MP:0009534
Synonyms: absent apical gland; absent Bauhin gland; absent Blandin gland; absent glandula lingualis anterior; absent lingual gland; absent Nuhn gland
Parent terms: is a abnormal anterior lingual gland morphology
